Organism: Danio rerio
Source: Alliance of Genome Resources disease annotations
Evidence codes: IEA electronic annotation

Associated genes (8):
- krt17 (keratin 17): implicated via orthology, IEA based on Krt16 (Mmu)
- krt92 (keratin 92): implicated via orthology, IEA based on Krt16 (Mmu)
- krt97 (keratin 97): implicated via orthology, IEA based on Krt16 (Mmu)
- krt91 (keratin 91): implicated via orthology, IEA based on Krt16 (Mmu)
- cyt1 (type I cytokeratin, enveloping layer): implicated via orthology, IEA based on Krt16 (Mmu)
- cyt1l (type I cytokeratin, enveloping layer, like): implicated via orthology, IEA based on Krt16 (Mmu)
- krt15 (keratin 15): implicated via orthology, IEA based on Krt16 (Mmu)
- krt96 (keratin 96): implicated via orthology, IEA based on Krt16 (Mmu)

Further genes annotated to more specific terms (8):
- dspb (desmoplakin b)
- krt5 (keratin 5)
- kank2 (KN motif and ankyrin repeat domains 2)
- krt8 (keratin 8)
- jupb (junction plakoglobin b)
- jupa (junction plakoglobin a)
- zgc:158846 (zgc:158846)
- dspa (desmoplakin a)

Disease: nonepidermolytic palmoplantar keratoderma
A palmoplantar keratosis characterized by a well-demarcated, symmetric keratoderma located in palms and located in soles.
Identifier: DOID:0050428
Synonyms: NEPPK; NONEPIDERMOLYTIC PALMOPLANTAR HYPERKERATOSIS; PPKNE; Thost-Unna Syndrome; Unna-Thost Syndrome
Parent terms: is a palmoplantar keratosis
Child terms with annotated genes: KRT1-related nonepidermolytic palmoplantar keratoderma (3); palmoplantar keratoderma and woolly hair (3); Naxos disease (4); focal nonepidermolytic palmoplantar keratoderma (7); focal or diffuse nonepidermolytic palmoplantar keratoderma (2)
